GO term: Golgi lumen acidification
Species: Gallus gallus
Database: Gene Ontology annotations
Description: Any process that reduces the pH of the Golgi lumen, corresponding to an increase in hydrogen ion concentration.
Identifier: GO:0061795
Synonyms: Golgi apparatus lumen acidification
Parent terms: is a intracellular pH reduction
Aspect: biological process
Evidence codes: IEA electronic annotation

Genes annotated directly (2):
- SLC9A8 (solute carrier family 9 member A8): involved in, IEA
- UBE3A (ubiquitin protein ligase E3A): involved in, IEA
